microRNA set: GO0033689 negative regulation of osteoblast proliferation
Species: Mus musculus
Database: miEAA, miRWalk GO mature

microRNAs (22):
- mmu-miR-27b-3p
- mmu-miR-195a-5p
- mmu-miR-324-3p
- mmu-miR-23b-3p
- mmu-miR-210-3p
- mmu-miR-181a-5p
- mmu-miR-9-5p
- mmu-miR-497a-5p
- mmu-miR-24-3p
- mmu-miR-34c-5p
- mmu-miR-19b-3p
- mmu-miR-340-5p
- mmu-miR-30e-5p
- mmu-miR-16-5p
- mmu-miR-136-5p
- mmu-miR-181a-1-3p
- mmu-miR-15a-5p
- mmu-miR-140-5p
- mmu-miR-34a-5p
- mmu-miR-503-5p
- mmu-miR-449a-5p
- mmu-miR-7b-5p
